transcription elongation by RNA polymerase I (GO:0006362)
Mus musculus, miEAA, GO Annotations indirect mature

microRNAs (52):
- mmu-miR-10b-5p
- mmu-miR-1955-5p
- mmu-miR-466j
- mmu-miR-709
- mmu-let-7b-5p
- mmu-miR-19b-3p
- mmu-miR-24-3p
- mmu-miR-181a-5p
- mmu-miR-669m-5p
- mmu-miR-3082-5p
- mmu-miR-3473c
- mmu-miR-466n-5p
- mmu-miR-10a-5p
- mmu-miR-466d-5p
- mmu-miR-3065-5p
- mmu-miR-706
- mmu-miR-378a-3p
- mmu-miR-452-3p
- mmu-miR-1896
- mmu-miR-546
- mmu-miR-1195
- mmu-miR-466i-5p
- mmu-miR-339-5p
- mmu-miR-876-5p
- mmu-miR-26a-5p
- mmu-miR-804
- mmu-miR-665-3p
- mmu-miR-466k
- mmu-miR-344g-3p
- mmu-miR-377-3p
- mmu-miR-342-3p
- mmu-miR-425-5p
- mmu-miR-669k-3p
- mmu-miR-669h-3p
- mmu-miR-3085-3p
- mmu-miR-362-3p
- mmu-miR-484
- mmu-miR-3064-5p
- mmu-miR-1199-5p
- mmu-miR-466l-5p
- mmu-miR-329-3p
- mmu-miR-207
- mmu-miR-17-5p
- mmu-miR-223-3p
- mmu-miR-466h-5p
- mmu-miR-1946a
- mmu-miR-298-5p
- mmu-miR-350-3p
- mmu-miR-466m-5p
- mmu-miR-210-3p
- mmu-miR-466q
- mmu-miR-3089-5p
